PD045288
Homo sapiens, Probes & Drugs

Targets (4):
- DPP4 (dipeptidyl peptidase 4): biochemical pActivity 8.18
- DPP7 (dipeptidyl peptidase 7): biochemical pActivity 4.39
- DPP8 (dipeptidyl peptidase 8): biochemical pActivity 6.2
- DPP9 (dipeptidyl peptidase 9): biochemical pActivity 4.05
